Gene set: Defective CHSY1 causes TPBS
Species: Homo sapiens
Database: Harmonizome dataset Reactome Pathways 2014
Link: http://www.reactome.org/PathwayBrowser/#/R-HSA-3595177
Set type: pathway

Genes (121):
- ST3GAL2 (ST3 beta-galactoside alpha-2,3-sialyltransferase 2)
- HS6ST3 (heparan sulfate 6-O-sulfotransferase 3)
- CHST9 (carbohydrate sulfotransferase 9)
- CHST5 (carbohydrate sulfotransferase 5)
- NDST1 (N-deacetylase and N-sulfotransferase 1)
- LYVE1 (lymphatic vessel endothelial hyaluronan receptor 1)
- B4GALT1 (beta-1,4-galactosyltransferase 1)
- B3GAT3 (beta-1,3-glucuronyltransferase 3)
- SLC26A2 (solute carrier family 26 member 2)
- B3GNT7 (UDP-GlcNAc:betaGal beta-1,3-N-acetylglucosaminyltransferase 7)
- HS3ST4 (heparan sulfate-glucosamine 3-sulfotransferase 4)
- HYAL1 (hyaluronidase 1)
- CSPG5 (chondroitin sulfate proteoglycan 5)
- CHSY3 (chondroitin sulfate synthase 3)
- HMMR (hyaluronan mediated motility receptor)
- CHST15 (carbohydrate sulfotransferase 15)
- UST (uronyl 2-sulfotransferase)
- PAPSS1 (3'-phosphoadenosine 5'-phosphosulfate synthase 1)
- SLC35B3 (solute carrier family 35 member B3)
- B4GALT3 (beta-1,4-galactosyltransferase 3)
- GLCE (glucuronic acid epimerase)
- GPC2 (glypican 2)
- B3GAT1 (beta-1,3-glucuronyltransferase 1)
- HAS1 (hyaluronan synthase 1)
- GPC1 (glypican 1)
- PRELP (proline and arginine rich end leucine rich repeat protein)
- B4GALT4 (beta-1,4-galactosyltransferase 4)
- CHST11 (carbohydrate sulfotransferase 11)
- CHPF (chondroitin polymerizing factor)
- NAGLU (N-acetyl-alpha-glucosaminidase)
- DCN (decorin)
- DSEL (dermatan sulfate epimerase like)
- NCAN (neurocan)
- HS3ST6 (heparan sulfate-glucosamine 3-sulfotransferase 6)
- EXT2 (exostosin glycosyltransferase 2)
- GLB1 (galactosidase beta 1)
- CSGALNACT2 (chondroitin sulfate N-acetylgalactosaminyltransferase 2)
- HS3ST1 (heparan sulfate-glucosamine 3-sulfotransferase 1)
- FMOD (fibromodulin)
- IDUA (alpha-L-iduronidase)
- CHST2 (carbohydrate sulfotransferase 2)
- HS3ST3A1 (heparan sulfate-glucosamine 3-sulfotransferase 3A1)
- GLB1L (galactosidase beta 1 like)
- AGRN (agrin)
- SDC2 (syndecan 2)
- CHST13 (carbohydrate sulfotransferase 13)
- CSPG4 (chondroitin sulfate proteoglycan 4)
- HYAL2 (hyaluronidase 2)
- B3GNT4 (UDP-GlcNAc:betaGal beta-1,3-N-acetylglucosaminyltransferase 4)
- CHP1 (calcineurin like EF-hand protein 1)
- HPSE (heparanase)
- B3GNT2 (UDP-GlcNAc:betaGal beta-1,3-N-acetylglucosaminyltransferase 2)
- CHST7 (carbohydrate sulfotransferase 7)
- CHST12 (carbohydrate sulfotransferase 12)
- SDC1 (syndecan 1)
- SDC4 (syndecan 4)
- CSGALNACT1 (chondroitin sulfate N-acetylgalactosaminyltransferase 1)
- OMD (osteomodulin)
- HAS2 (hyaluronan synthase 2)
- ST3GAL6 (ST3 beta-galactoside alpha-2,3-sialyltransferase 6)
- CHST6 (carbohydrate sulfotransferase 6)
- IDS (iduronate 2-sulfatase)
- HS3ST5 (heparan sulfate-glucosamine 3-sulfotransferase 5)
- ST3GAL3 (ST3 beta-galactoside alpha-2,3-sialyltransferase 3)
- HEXA (hexosaminidase subunit alpha)
- B4GALT7 (beta-1,4-galactosyltransferase 7)
- BGN (biglycan)
- B4GALT2 (beta-1,4-galactosyltransferase 2)
- HSPG2 (heparan sulfate proteoglycan 2)
- SDC3 (syndecan 3)
- CHST3 (carbohydrate sulfotransferase 3)
- CHPF2 (chondroitin polymerizing factor 2)
- DSE (dermatan sulfate epimerase)
- CHSY1 (chondroitin sulfate synthase 1)
- B3GAT2 (beta-1,3-glucuronyltransferase 2)
- SLC35B2 (solute carrier family 35 member B2)
- GPC4 (glypican 4)
- HYAL3 (hyaluronidase 3)
- ST3GAL1 (ST3 beta-galactoside alpha-2,3-sialyltransferase 1)
- NDST3 (N-deacetylase and N-sulfotransferase 3)
- GPC3 (glypican 3)
- HPSE2 (heparanase 2 (inactive))
- SLC26A1 (solute carrier family 26 member 1)
- CHST14 (carbohydrate sulfotransferase 14)
- VCAN (versican)
- CD44 (CD44 molecule (IN blood group))
- HS6ST2 (heparan sulfate 6-O-sulfotransferase 2)
- EXT1 (exostosin glycosyltransferase 1)
- B3GNT3 (UDP-GlcNAc:betaGal beta-1,3-N-acetylglucosaminyltransferase 3)
- HS6ST1 (heparan sulfate 6-O-sulfotransferase 1)
- NDST2 (N-deacetylase and N-sulfotransferase 2)
- SLC9A1 (solute carrier family 9 member A1)
- HEXB (hexosaminidase subunit beta)
- ACAN (aggrecan)
- B3GALT6 (beta-1,3-galactosyltransferase 6)
- GNS (glucosamine (N-acetyl)-6-sulfatase)
- ST3GAL4 (ST3 beta-galactoside alpha-2,3-sialyltransferase 4)
- GPC6 (glypican 6)
- B4GALT6 (beta-1,4-galactosyltransferase 6)
- HS3ST3B1 (heparan sulfate-glucosamine 3-sulfotransferase 3B1)
- PAPSS2 (3'-phosphoadenosine 5'-phosphosulfate synthase 2)
- HAS3 (hyaluronan synthase 3)
- HS2ST1 (heparan sulfate 2-O-sulfotransferase 1)
- BCAN (brevican)
- LUM (lumican)
- GUSB (glucuronidase beta)
- B3GNT1
- OGN (osteoglycin)
- SGSH (N-sulfoglucosamine sulfohydrolase)
- ABCC5 (ATP binding cassette subfamily C member 5)
- STAB2 (stabilin 2)
- ARSB (arylsulfatase B)
- NDST4 (N-deacetylase and N-sulfotransferase 4)
- GXYLT1 (glucoside xylosyltransferase 1)
- GPC5 (glypican 5)
- B4GALT5 (beta-1,4-galactosyltransferase 5)
- SLC35D2 (solute carrier family 35 member D2)
- HS3ST2 (heparan sulfate-glucosamine 3-sulfotransferase 2)
- GXYLT2 (glucoside xylosyltransferase 2)
- CHST1 (carbohydrate sulfotransferase 1)
- KERA (keratocan)
